Gene set: LINC00398
Species: Homo sapiens
Database: Enrichr library lncHUB lncRNA Co-Expression
Set type: genes whose expression correlates most with the named gene across public RNA-seq samples
Resource: https://amp.pharm.mssm.edu/lnchub/

Genes (100):
- ACOT1 (acyl-CoA thioesterase 1)
- ACOX2 (acyl-CoA oxidase 2)
- ADCY9 (adenylate cyclase 9)
- ADH1B (alcohol dehydrogenase 1B (class I), beta polypeptide)
- ALAD (aminolevulinate dehydratase)
- ALDH9A1 (aldehyde dehydrogenase 9 family member A1)
- ANXA6 (annexin A6)
- APH1B (aph-1B gamma-secretase subunit)
- APLP2 (amyloid beta precursor like protein 2)
- ARMCX2 (armadillo repeat containing X-linked 2)
- BBOF1 (basal body orientation factor 1)
- BORCS7 (BLOC-1 related complex subunit 7)
- BTD (biotinidase)
- C1orf115 (chromosome 1 open reading frame 115)
- CCDC158 (coiled-coil domain containing 158)
- CCNDBP1 (cyclin D1 binding protein 1)
- CCPG1 (cell cycle progression 1)
- CDNF (cerebral dopamine neurotrophic factor)
- CHPT1 (choline phosphotransferase 1)
- CPQ (carboxypeptidase Q)
- CREBL2 (cAMP responsive element binding protein like 2)
- CREBRF (CREB3 regulatory factor)
- CRY2 (cryptochrome circadian regulator 2)
- CYBRD1 (cytochrome b reductase 1)
- DAPK2 (death associated protein kinase 2)
- DCAF8 (DDB1 and CUL4 associated factor 8)
- ECRG4 (ECRG4 augurin precursor)
- ENPP5 (ectonucleotide pyrophosphatase/phosphodiesterase family member 5)
- ERMAP (erythroblast membrane associated protein (Scianna blood group))
- EXOC6 (exocyst complex component 6)
- FAM8A1 (family with sequence similarity 8 member A1)
- FRMD3 (FERM domain containing 3)
- FYCO1 (FYVE and coiled-coil domain autophagy adaptor 1)
- GLT8D1 (glycosyltransferase 8 domain containing 1)
- GLUL (glutamate-ammonia ligase)
- GMPR2 (guanosine monophosphate reductase 2)
- HBP1 (HMG-box transcription factor 1)
- HHAT (hedgehog acyltransferase)
- HHEX (hematopoietically expressed homeobox)
- HLF (HLF transcription factor, PAR bZIP family member)
- ITGA9 (integrin subunit alpha 9)
- IVD (isovaleryl-CoA dehydrogenase)
- LAMB2 (laminin subunit beta 2)
- LONRF2 (LON peptidase N-terminal domain and ring finger 2)
- MAN2B2 (mannosidase alpha class 2B member 2)
- MEGF9 (multiple EGF like domains 9)
- METTL14 (methyltransferase 14, N6-adenosine-methyltransferase non-catalytic subunit)
- MINDY1 (MINDY lysine 48 deubiquitinase 1)
- MR1 (major histocompatibility complex, class I-related)
- MUC15 (mucin 15, cell surface associated)
- MXRA7 (matrix remodeling associated 7)
- NPNT (nephronectin)
- NUDT6 (nudix hydrolase 6)
- PBXIP1 (PBX homeobox interacting protein 1)
- PCYOX1 (prenylcysteine oxidase 1)
- PDCD4 (programmed cell death 4)
- PEX19 (peroxisomal biogenesis factor 19)
- PIGV (phosphatidylinositol glycan anchor biosynthesis class V)
- PLPP3 (phospholipid phosphatase 3)
- PRKAR1A (protein kinase cAMP-dependent type I regulatory subunit alpha)
- PROS1 (protein S)
- PTCHD4 (patched domain containing 4)
- QNG1 (Q-nucleotide N-glycosylase 1)
- RBM43 (RNA binding motif protein 43)
- REEP5 (receptor accessory protein 5)
- RETSAT (retinol saturase)
- RGSL1 (regulator of G protein signaling like 1)
- RTL4 (retrotransposon Gag like 4)
- SDC2 (syndecan 2)
- SEC14L2 (SEC14 like lipid binding 2)
- SLC16A11 (solute carrier family 16 member 11)
- SLC17A5 (solute carrier family 17 member 5)
- SMIM14 (small integral membrane protein 14)
- SNX1 (sorting nexin 1)
- ST3GAL1 (ST3 beta-galactoside alpha-2,3-sialyltransferase 1)
- ST6GAL2 (ST6 beta-galactoside alpha-2,6-sialyltransferase 2)
- STARD13 (StAR related lipid transfer domain containing 13)
- STIM1 (stromal interaction molecule 1)
- TCTA (T cell leukemia translocation altered)
- TEF (TEF transcription factor, PAR bZIP family member)
- TG (thyroglobulin)
- THNSL2 (threonine synthase like 2)
- TK2 (thymidine kinase 2)
- TMEM167B (transmembrane protein 167B)
- TMEM245 (transmembrane protein 245)
- TMEM25 (transmembrane protein 25)
- TMT1A (thiol methyltransferase 1A)
- TOR1AIP1 (torsin 1A interacting protein 1)
- TRAK2 (trafficking kinesin protein 2)
- TRIM4 (tripartite motif containing 4)
- TSHR (thyroid stimulating hormone receptor)
- TSPYL1 (TSPY like 1)
- VSTM4 (V-set and transmembrane domain containing 4)
- WBP1L (WW domain binding protein 1 like)
- WDR31 (WD repeat domain 31)
- XPC (XPC complex subunit, DNA damage recognition and repair factor)
- ZBTB4 (zinc finger and BTB domain containing 4)
- ZCWPW2 (zinc finger CW-type and PWWP domain containing 2)
- ZFYVE1 (zinc finger FYVE-type containing 1)
- ZNF396 (zinc finger protein 396)
